Organism: Homo sapiens
Source: CellMarker 2.0
Tissue: Brain
Condition: Glioma

Marker genes (1):
- KIT (KIT proto-oncogene, receptor tyrosine kinase): reported as CD117; review (PMID 34489938)

Cell type: Mast cell, Brain, Glioma
Cell Ontology: CL:0000097
Papers: Immune Infiltrating Cells-Derived Risk Signature Based on Large-scale Analysis Defines Immune Landscape and Predicts Immunotherapy Responses in Glioma Tumor Microenvironment. Frontiers in immunology 2021 (PMID 34489938)
